EMETINE
Homo sapiens, Probes & Drugs

Targets (30):
- MEN1 (menin 1): biochemical pActivity 4.88
- OPRM1 (opioid receptor mu 1): biochemical pActivity 4.98
- KCNH2 (potassium voltage-gated channel subfamily H member 2): biochemical pActivity 5.04
- GPR35 (G protein-coupled receptor 35): cellular pActivity 6.45
- ABCB1 (ATP binding cassette subfamily B member 1): cellular pActivity 5.03
- SLC2A1 (solute carrier family 2 member 1): biochemical pActivity 6.97
- MAPK1 (mitogen-activated protein kinase 1): biochemical pActivity 4.8
- KMT2A (lysine methyltransferase 2A): biochemical pActivity 4.88
- HSF1 (heat shock transcription factor 1): cellular pActivity 6.27
- ADRA2A (adrenoceptor alpha 2A): biochemical pActivity 7.05; cellular pActivity 7.42
- BLM (BLM RecQ like helicase): biochemical pActivity 4.75
- RORC (RAR related orphan receptor C): biochemical pActivity 5.9
- ADRA2C (adrenoceptor alpha 2C): biochemical pActivity 6.64; cellular pActivity 7.16
- DRD1 (dopamine receptor D1): biochemical pActivity 4.8
- REP: biochemical pActivity 7.29
- GMNN (geminin DNA replication inhibitor): biochemical pActivity 6.8
- LMGT2: biochemical pActivity 7.09
- HT1: biochemical pActivity 7.05
- DRD2 (dopamine receptor D2): biochemical pActivity 4.8
- ADRA1A (adrenoceptor alpha 1A): biochemical pActivity 5.41
- NPSR1 (neuropeptide S receptor 1): biochemical pActivity 5.6
- RBBP9 (RB binding protein 9, serine hydrolase): cellular pActivity 5.11
- PMP22 (peripheral myelin protein 22): biochemical pActivity 7.12
- LMNA (lamin A/C): biochemical pActivity 6.9
- EPAS1 (endothelial PAS domain protein 1): cellular pActivity 7.02
- ADRA1B (adrenoceptor alpha 1B): biochemical pActivity 5.84
- HTR1A (5-hydroxytryptamine receptor 1A): biochemical pActivity 4.64
- KDM4E (lysine demethylase 4E): biochemical pActivity 5.3
- HIF1A (hypoxia inducible factor 1 subunit alpha): cellular pActivity 7.02
- MTOR (mechanistic target of rapamycin kinase): cellular pActivity 5.51
